Organism: Homo sapiens
Source: Harmonizome dataset GeneRIF Biological Term Annotations
Set type: biological term
Association: gene-biological term associations from literature-supported statements describing functions of genes
Measurement: association by literature curation

Genes (9):
- ANGPTL4 (angiopoietin like 4)
- CA9 (carbonic anhydrase 9)
- CXCR4 (C-X-C motif chemokine receptor 4)
- DDIT4 (DNA damage inducible transcript 4)
- EGLN1 (egl-9 family hypoxia inducible factor 1)
- EPO (erythropoietin)
- KCNJ11 (potassium inwardly rectifying channel subfamily J member 11)
- NOX4 (NADPH oxidase 4)
- PTGS2 (prostaglandin-endoperoxide synthase 2)

Gene set: po2
